# RiPP iModulon

Organism: Pseudomonas aeruginosa PAO1
Source: iModulonDB, dataset precise364
Method: independent component analysis of an RNA expression compendium
Expression variance explained: 0.24%

Member genes:
- PA3281: hypothetical protein [Function unknown]
- PA3282: hypothetical protein [Function unknown]
- PA3283: hypothetical protein [Function unknown]
- PA3284: hypothetical protein
- PA4692: sulfite oxidase subunit YedY [Energy production and conversion]

Function: RiPP like gene cluster (Hypochlorite sensing)
Category: Biosynthetic Gene Cluster
